Organism: Homo sapiens
Source: ChEA3 tissue library, prostate
Content: genes co-expressed with the factor in samples of this tissue

Co-expressed genes (300):
ZNF780B, ZNF280D, CCDC171, SCAI, TEX9, ZNF493, B4GALNT2, ZNF470, ERVW-1, ZNF568, ZNF429, STK33, ZNF670-ZNF695, ALG11, ZFP14, IYD, ZNF708, AL023806.1, CLN5, ZBTB37, TIGD1, SAR1B, SPATA6L, ZNF200, PGBD2,
CCDC125, POU5F2, CYB5R5, ZNF519, TPH2, FGF13, CAPS2, IGFL4, DNAL1, SHPRH, SRD5A1, LINC00680, GADL1, ZNF528, PDE6A, ZSCAN30, DDHD1, AVL9, SMAD2, NXNL2, ZNF850, NPAP1, DPH6, PUS7L, ZNF675,
ZNF562, OLA1P3, ZNF33B, ZNF480, CYB5R4, ABCA9, HYKK, MBD5, C12orf76, USP33, AKR1B15, RPAP2, EFCAB6, NOPCHAP1, SHC4, ZNF529, KYNU, ZDHHC15, ADAM32, FRK, CCDC30, SFT2D2, ASPA, ZNF790, ZNF667,
BLOC1S6, ZNF233, ZNF891, KRABD5, TOGARAM1, RP11-124L9.2, ZNF426, FSIP2, NAPG, ZNF283, TMC2, SLC27A5, BRWD1, THAP6, UBN2, ZNF621, PLEKHA5, MIPOL1, CLASP2, KLRD1, FAM241A, CCDC122, ZNF431, LHFPL5, ZNF225,
SLC14A2, KCNV1, AMN1, ZNF382, TBCK, RP11-455G16.1, ACSM2A, HLA-L, ZNF559, INTU, ZNF445, ZNF776, PCDHA4, HTN1, PCBD2, ATXN3, ZNF37BP, SECISBP2L, RP11-1023L17.1, ZNF483, KANSL1L, ZNF85, TVP23C, DPY19L3, TET2,
ZNF808, ZNF471, ZNF417, N4BP2L2, TFPI, CTD-2311M21.2, WDPCP, ZNF37A, DYNAP, SLFN12L, GK5, ZNF268, ZNF333, KIAA2012, RP11-226E21.4, KLF8, ZNF451, ATP9B, HELB, POFUT3, MCM9, GDAP2, MTO1, LCLAT1, ZNF549,
DLEU1, DELEC1, ZNF606, KIAA0825, FAM47E, ZNF320, PRDM7, HLA-DQA1, BBIP1, C8orf34, HTN3, RP11-484L7.2, TMEM212, ACADSB, C4BPB, CFAP70, POC1B, CTD-2554C21.2, GALR1, INTS6, ACOT11, TMEM45A, ORC4, TRPM7, KPNA5,
MYORG, ZC3H11D, AGO3, TMEM182, DPY19L2P2, WTIP, RP11-153M7.3, KCNE4, ZNF141, GPR137C, ODF2L, TTC34, RP5-1000K24.2, ATAD2B, MPV17L, PARP11, ATM, LINC02898, WHAMMP3, ZNF573, RP11-10O17.1, CECR7, EYS, TCAF2, SPG11,
TRAPPC3L, ABRAXAS1, ZNF81, NFX1, ZNF347, ZNF587B, NEDD4, UGGT2, RP11-9J18.1, ZNF254, NIBAN3, CCDC148, DNAJC10, INO80C, ALPK1, EPC1, SLC35A3, RALGAPA1, RP11-308D16.2, ZFP30, XKR9, ACTR3C, UTS2B, UNC80, FCRL5,
TMEM67, DNAH7, ARHGAP15, KIAA1328, ATP10B, ZNF507, ZNF611, CCDC144BP, TMEM116, CEP43, ZNF546, ZNF717, ZNF586, CYP4V2, TOGARAM2, TBC1D8B, GLIPR1L2, PPIP5K2, CCDC32, GSG1, ITK, POLR2J2, KCTD18, AC073333.1, EFCAB11,
REV3L, ANKLE1, EPPIN, SULT1B1, ZNF345, GYG2P1, HIBCH, PTGR2, PIAS2, CCDC169, EFHC1, ZNF793, KATNAL2, ARHGAP28, MKLN1, GTF2IP7, SLC25A30, RP11-646I6.3, AP002962.1, ZNF440, ZNF765, TTC7B, MYSM1, HTRA4, ZNF321P,
AP3B2, RP11-307A17.2, CPN2, ZNF264, MTRFR, PXYLP1, LRP2BP, ASTN2, PPP2R2B, TOR1AIP2, ABCA6, ZNF544, MAGI2, GUSBP2, RABGAP1L, ZNF571, CC2D2A, ZDHHC21, MCF2L2, ZNF557, SBF2, ASB3, SLC60A2, ADH4, STX17

Transcription factor: ZNF780A (zinc finger protein 780A)
